L-cystine transport
Arabidopsis thaliana, Gene Ontology annotations

The directed movement of L-cystine (also known as dicysteine) into, out of or within a cell, or between cells, by means of some agent such as a transporter or pore.

Identifier: GO:0015811
Parent terms: is a sulfur amino acid transport; is a neutral amino acid transport; is a L-amino acid transport; is a modified amino acid transport
Aspect: biological process
Evidence codes: IEA electronic annotation

Genes annotated directly (1):
- AT5G40670 (PQ-loop repeat family protein / transmembrane family protein): involved in, IEA
